Organism: Rattus norvegicus
Source: miEAA, MNDR mature

microRNAs (1):
- rno-miR-205

microRNA set: Esophagus squamous cell carcinoma
